Organism: Homo sapiens
Source: Harmonizome dataset GO Biological Process Annotations 2025
Set type: biological process
Association: gene-biological process associations from curated gene annotations
Measurement: association by literature curation

Genes (8):
- CASK (calcium/calmodulin dependent serine protein kinase)
- EPPK1 (epiplakin 1)
- FGFR2 (fibroblast growth factor receptor 2)
- KLF9 (KLF transcription factor 9)
- MBD4 (methyl-CpG binding domain 4, DNA glycosylase)
- PTPRK (protein tyrosine phosphatase receptor type K)
- SNAI2 (snail family transcriptional repressor 2)
- VDR (vitamin D receptor)

Gene list: negative regulation of keratinocyte proliferation
Any process that decreases the rate, frequency or extent of keratinocyte proliferation. Keratinocyte proliferation is the multiplication or reproduction of keratinocytes, resulting in the expansion of a cell population. (Gene Ontology, GO_0010839)
Link: http://amigo.geneontology.org/amigo/term/GO:0010839
